Curated Gene Ontology annotations of one organism
Evidence codes: IDA direct assay; IGI genetic interaction; IMP mutant phenotype; IPI physical interaction

endoribonuclease inhibitor activity (molecular function, GO:0060698)
- ORF1 (Replicase polyprotein): enables, IDA (has input FB:FBgn0087035) PMID:30308158

protein binding (molecular function, GO:0005515)
- ORF1: enables, IPI with UniProtKB:Q9VUQ5 PMID:20400949

Cul2-RING ubiquitin ligase complex (cellular component, GO:0031462)
- ORF1: part of, IPI with FB:FBgn0023212, FB:FBgn0025638, FB:FBgn0032956, FB:FBgn0266711 PMID:30308158

positive regulation of proteasomal ubiquitin-dependent protein catabolic process (biological process, GO:0032436)
- ORF1: involved in, IMP PMID:30308158

protein ubiquitination (biological process, GO:0016567)
- ORF1: involved in, IDA PMID:30308158

symbiont-mediated suppression of host RNAi-mediated antiviral immune response (biological process, GO:0140533)
- ORF1: involved in, IGI with FB:FBgn0087035 PMID:30308158

Organism: Cricket paralysis virus Teleogryllus commodus/Australia/CrPVVIC/1968
